GOMF_INOSITOL_TETRAKISPHOSPHATE_PHOSPHATASE_ACTIVITY
Homo sapiens, MSigDB 2026.2.Hs, GO molecular function

inositol tetrakisphosphate phosphatase activity

Exact source: GO:0052743

Members (10):
INPP5A, INPP5B, INPP5D, INPP5J, INPP5K, MINPP1, OCRL, PTEN, SYNJ1, SYNJ2
